Organism: Homo sapiens
Source: Harmonizome dataset Pathway Commons Protein-Protein Interactions
Set type: interacting protein
Association: protein-protein associations from low-throughput or high-throughput protein-protein interaction data
Measurement: association by data aggregation

Genes (86):
ANXA1, AZGP1, C1orf35, CCDC85C, CPVL, CSNK2A1, CSNK2B, CSTA, CTSD, DDB1, DOCK7, DVL1, DVL2, DVL3, G3BP1, GDI2, GGCT, KCMF1, LRCH2, MCM7, PARD3, PARD6A, PCBP1, PPP1CA, PPP1R13B,
PRICKLE3, PSMA1, PSMA2, PSMA3, PSMA4, PSMA5, PSMA6, PSMA7, PSMA8, PSMB1, PSMB10, PSMB2, PSMB3, PSMB4, PSMB5, PSMB6, PSMB7, PSMB8, PSMB9, PSMC1, PSMC2, PSMC3, PSMC4, PSMC5, PSMC6,
PSMD1, PSMD10, PSMD11, PSMD12, PSMD13, PSMD14, PSMD2, PSMD3, PSMD4, PSMD5, PSMD6, PSMD7, PSMD8, PSMD9, PSME1, PSME2, PSME3, PSME4, PSMF1, PTPN13, RASSF10, RASSF7, RBBP4, S100A14, S100A7,
SERPINB3, SMR3B, SMURF1, SMURF2, SPRR2E, SRRM2, TP53BP2, UBC, USP9X, VANGL1, VIP

Gene set: PRICKLE1
prickle homolog 1 (Drosophila). This gene encodes a nuclear receptor that may be a negative regulator of the Wnt/beta-catenin signaling pathway. The encoded protein localizes to the nuclear membrane and has been implicated in the nuclear trafficking of the transcription repressors REST/NRSF and REST4. Mutations in this gene have been linked to progressive myoclonus epilepsy. Alternate splicing results in multiple transcript variants. A pseudogene of this gene is found on chromosome 3. [provided by RefSeq, Sep 2009] (NCBI Entrez Gene Database, 144165)
Link: http://www.ncbi.nlm.nih.gov/gene/144165
